# 3T3-L1

Organism: Mus musculus
Source: Enrichr library Mouse Gene Atlas
Set type: genes expressed above or below average in a tissue or tissue sample
Resource: http://biogps.org/downloads/

Genes (181):
2310033P09Rik 4933408K01Rik 4933411B09Rik 4933412E12Rik 5031425E22Rik 5430410E06Rik 9230114K14Rik 9630013A20Rik AA763515 Aak1 Aars1 Abcd4 Abhd1 Acot2 Acvr2a Adam23 Adamts1 Adamts7 Aga Agbl3 Anapc4 Angpt4 Ap3s2 Apbb2 BC037039
Bmal2 Bmpr2 C030015A19Rik C1ra C1s1 Capn6 Cask Ccdc102a Ccl20 Cd151 Cd276 Cdh26 Cdk2ap2 Cdsn Chpf2 Clca1 Cped1 Cpsf6 Crnkl1 Csf1 Csprs Ctxnd1 Cwc22 Cxcl12 Cxcl5
Cyp1b1 Dclk1 Dlg5 Dvl2 Epb41l3 Evc2 Exoc6b Fads3 Fam135a Fam149a Fas Fbln2 Fgf20 Fgf23 Fgf7 Fmr1 Frs2 Fscn1 Gabre Gcc1 Gli2 Gm7609 Gnb1 Gng12 Grem1
Grpr Heatr5b Hif1a Hoxa3 Ifi202b Igf2bp2 Igf2bp3 Il1rap Il1rl2 Insyn2a Kif26b Lama4 Lamb1 Layn LOC100504048 LOC100504154 LOC100504636 LOC640502 Loxl4 Lpar4 Maged2 Maml1 Masp1 Mcc Mdm2
Hgf Micall2 Mmab Mrgprf Mrps6 Mtch2 Mvk Myo1h Nfat5 Nid1 Nkx3-2 Npy1r Nrg1 Ntn1 Nynrin Ociad1 Ogg1 Or6a2 Osmr Otub1 P2rx3 Pax3 Pcdhb15 Pcdhb16 Pced1a
Pcolce Pdgfra Pdrg1 Pign Plag1 Ppm1f Pkd2 Ptn Ptprs Racgap1 Rasl11a Rnf2 Runx1t1 Sema3c Shox2 Slc26a10 Slc29a1 Slc35e3 Slit2 Smo Smurf1 Spring1 Ssu72 Steap1 Steap2
Stk38l Sumf2 Svep1 Tbc1d24 Tbx18 Tfap2a Tgfbr3 Tmem176a Tmem87a Tmlhe Tpbg Tprkb Trim44 Trim8 Trp63 Trpm7 Ttll13 Tulp3 Twist2 Uba3 Uhrf2 Vcam1 Vcan Vcf1 Vegfd
Vps11 Vps50 Wdfy1 Wdr70 Zfp518b Zxdc
